# P00053 T cell activation

Organism: Rattus norvegicus
Source: miEAA, miRWalk Pathways mature

microRNAs (4):
rno-miR-1-3p, rno-miR-290, rno-miR-384-5p, rno-miR-499-5p
